Kinome_465
Homo sapiens, DSigDB

Evidence: kinase inhibitor profiling, Roche panel

Targets (2):
- FLT4 (fms related receptor tyrosine kinase 4): Ki 12.5893 nM
- FLT1 (fms related receptor tyrosine kinase 1): Ki 3.98107 nM
